Transcription factor: ARID3A (AT-rich interaction domain 3A)
Species: Homo sapiens
Database: DoRothEA
Confidence scale: A (highest, curated) to E (lowest, predicted from motifs or co-expression)

Confidence C, positive mode of regulation (25):
ACKR2, BAZ2A, BCAT1, CCR7, CIC, CYTH1, DDIT4, DENND3, ERN1, FOXK1, GAB2, GRK6, IGHV1-69, IGHV3-23, KCNAB2, MKNK2, MNT, PLIN2, PTK2B, SEC14L1, ST3GAL1, STK10, TGIF1, ZBTB7B, ZC3H3
